# increased vacuolar asparagine level

Organism: Schizosaccharomyces pombe
Source: PomBase single-locus phenotype annotations

A cell phenotype observed in the vegetative growth phase of the life cycle in which the amount of L-asparagine measured in the vacuole is higher than normal.

Genes whose perturbation gives this phenotype (1):
- avt3 (vacuolar amino acid transmembrane transporter Avt3): avt3delta (deletion, Substance quantification) PMID:26083598

Identifier: FYPO:0004769
Synonyms: increased level of asparagine in vacuole; increased vacuolar asparagine level during vegetative growth; increased vacuolar L-asparagine level
Parent terms: is a increased level of substance in vacuole; is a increased cellular asparagine level
